# response to neutral pH

Organism: Dictyostelium discoideum
Source: Gene Ontology annotations
Aspect: biological process
Evidence codes: IMP mutant phenotype

Any process that results in a change in state or activity of a cell or an organism (in terms of movement, secretion, enzyme production, gene expression, etc.) as a result of a neutral pH (pH close to 7) stimulus. pH is a measure of the acidity or basicity of an aqueous solution.

Genes annotated directly (1):
- vatB (vacuolar H+ ATPase B subunit): acts upstream of or within, IMP PMID:8899714

Identifier: GO:0036176
Parent terms: is a response to pH
